negative regulation of T-helper 17 cell lineage commitment
Sus scrofa, Gene Ontology annotations

Any process that stops, prevents or reduces the frequency, rate or extent of T-helper 17 cell lineage commitment.

Identifier: GO:2000329
Synonyms: negative regulation of T-helper 17 cell fate commitment; negative regulation of Th17 cell lineage commitment; negative regulation of Th17 fate commitment
Parent terms: is a negative regulation of cell fate commitment; is a negative regulation of T-helper 17 cell differentiation; is a regulation of T-helper 17 cell lineage commitment
Regulates: negatively regulates T-helper 17 cell lineage commitment
Aspect: biological process
Evidence codes: IEA electronic annotation

Genes annotated directly: involved in, IEA (5):
- CD69 (CD69 molecule)
- JAK3 (Janus kinase 3)
- LOXL3 (lysyl oxidase like 3)
- STAT5A (signal transducer and activator of transcription 5A)
- TBX21 (T-box transcription factor 21)
